Gene signatures from one study
Organism: Homo sapiens
Source: MSigDB 2026.2.Hs, chemical and genetic perturbations
Publication: Chen H et al., PMID 15757903
Datasets: GSE2241

The homeobox gene HOXA5 encodes a transcription factor that has been shown to play important roles in embryogenesis, hematopoiesis, and tumorigenesis. In order to decipher downstream signaling pathways of HOXA5, we utilized oligonucleotide microarray analysis to identify genes that are differentially expressed in HOXA5-induced cells compared with uninduced cells. Comparative analysis of gene expression changes after 9 h of HOXA5 induction in Hs578T breast cancer cells identified 306 genes whose expression was modulated at least 2-fold. Ten of these 306 genes were also up-regulated by at least 2-fold at 6 h post-induction. The expression of all of these 10 genes was confirmed by semiquantitative reverse transcription-PCR. Among these 10 genes, which are most likely to be direct targets of HOXA5, we initiated an investigation into the pleiotrophin gene by first cloning its promoter. Transient transfection assays indicated that HOXA5 can specifically activate the pleiotrophin promoter. Promoter deletion, chromatin immunoprecipitation assay, and gel-shift assays were performed to show that HOXA5 can directly bind to one binding site on the pleiotrophin promoter. These data strongly suggest that microarray analysis can successfully identify many potential direct downstream genes of HOXA5. Further functional analysis of these targets will allow us to better understand the diverse functions of HOXA5 in embryonic development and tumorigenesis.

CHEN_HOXA5_TARGETS_6HR_DN
Genes down-regulated 6 h after induction of HoxA5 expression in a breast cancer cell line. Source: Table 1S.
6 genes: TUBA1A, CD24P4, ZBED8, FJX1, NPTXR, PRPF31

CHEN_HOXA5_TARGETS_6HR_UP
Genes up-regulated 6 h after induction of HoxA5 expression in a breast cancer cell line. Source: Table 2S.
10 genes: CXCL8, EGR1, GADD45B, IER2, KLF10, SAT1, SNAI2, TIPARP, ZNF20, ZNF35

CHEN_HOXA5_TARGETS_9HR_DN
Genes down-regulated 9 h after induction of HoxA5 expression in a breast cancer cell line. Source: Table 3S.
41 genes: AKAP1, ANP32A, ANPEP, AP1S1, CBX6, CKAP4, COA3, DDT, EHD2, FEN1, FJX1, FZD2, G6PC3, GEMIN4, GLG1, GM2A, H2AX, HMGB3, INO80B, KDELR1, LOXL1, LPCAT1, MARCKS, MAT2A, MYL9, PAGR1, PCDHGC3, PLPP2, PRR16, RTL8C, SERPINH1, SKP2, ST6GALNAC4, SV2A, SYNE3, SYNGR2, TMEM97, TOMM22, TRIM34, UBTF, WNT5B

CHEN_HOXA5_TARGETS_9HR_UP
Genes up-regulated 9 h after induction of HoxA5 expression in a breast cancer cell line. Source: Table 4S.
223 genes: ADNP, ADPRM, AFG2B, AGTPBP1, AKAP10, AKIRIN1, ALG13, ARID4B, ARIH1, ASNS, ATAD2B, ATF3, AVL9, BACH1, BCL10, BDKRB1, BIRC2, BIRC3, BMAL1, BTN2A1, C21orf91, C2orf42, CAB39, CACNB2-AS1, CARS1, CASP3, CCNL1, CCNT2, CDK17, CDK7, CDKN2AIP, CEBPB, CEBPG, CENPC, CEP76, CHAC1, CHD9, CLEC4A, CLK1, CLK4, CNOT2, CNOT4, CREB5, CREM, CROCCP2, CRY1, CTH, CXCL8, DAAM1, DCLRE1C, DLX2, DMTF1, DNAJC2, DPP8, DUSP5, DUSP6, DUSP8, EDRF1, EGR1, EIF5, ETS2, F3, FAM13B, FAM53C, FBXO38, FEM1C, FNBP4, FOS, FOSB, FOSL2, FOXO3, GABARAPL1, GAD1, GADD45B, GEM, GPATCH2, GUSBP3, HLX, HRH1, IER2, IFI16, IFRD1, ING3, INTS6, IP6K2, IRF7, JMJD1C, JUN, JUNB, KDM3A, KHDC4, KIF18A, KIN, KLF10, KLF5, KLF6, KMT5B, KRCC1, LIF, LIG4, LINS1, LRIF1, MAFF, MARCHF7, MCL1, MORC3, MTHFD2L, NCOA3, NEDD9, NEK1, NEMF, NFIL3, NFKBIA, NFKBIE, NOC3L, NRBF2, NUP58, ODR4, PELI1, PGS1, PIBF1, PLG, PMAIP1, PNRC2, POLR3F, PPIG, PPP1R12A, PPWD1, PRKRIP1, PRPF3, PRPF38B, PSPC1, PTBP2, PTGS2, PTPN2, PYROXD1, RABGGTB, RBBP6, RBM15, RBM39, RBM5, RCAN1, RCHY1, RELB, RIC8B, RIPK2, RLF, RNF111, RSRC2, RYBP, SAT1, SCG5, SCYL3, SEC24A, SETDB1, SFPQ, SLTM, SMCHD1, SNAI2, SNX16, SNX5, SOX30, SREK1, SRSF10, STC2, STRN3, TAF1A, TAF1D, TAF2, TANK, TBC1D31, TBK1, TBX3, TDG, THAP9-AS1, THSD1, THUMPD2, TIPARP, TLK2, TMEFF1, TNFAIP3, TNFRSF10B, TNFRSF9, TPTE, TRPC1, TSC22D1, TSC22D2, TUFT1, TUT7, UIMC1, VCPKMT, VEGFA, WAC, ZBTB35, ZCCHC10, ZCCHC8, ZNF107, ZNF112, ZNF136, ZNF14, ZNF155, ZNF165, ZNF180, ZNF184, ZNF195, ZNF20, ZNF222, ZNF227, ZNF23, ZNF267, ZNF274, ZNF280D, ZNF3, ZNF331, ZNF426, ZNF432, ZNF44, ZNF45, ZNF451, ZNF468, ZNF557, ZSCAN16, ZZZ3
